# Posterior Vitreous Detachment

Organism: Homo sapiens
Source: Harmonizome dataset DisGeNET Gene-Disease Associations
Set type: disease
Association: gene-disease associations curated from genetic association studies
Measurement: genetic association by data aggregation from genome-wide association and other genetic association studies

Genes (9):
COL2A1 FN1 FZD4 LAMA5 LRP5 OPTC P3H1 SLC20A2 ZNF408

Link: https://www.disgenet.org/browser/0/1/0/C0423361
